pergolide
Rattus norvegicus, DrugCentral

Targets (14):
- Adra2a (adrenoceptor alpha 2A): pIC50 7.39; gpcr
- Drd3 (dopamine receptor D3): pIC50 8.62; gpcr
- Drd1 (dopamine receptor D1): pIC50 8.51; gpcr
- Htr1b (5-hydroxytryptamine receptor 1B): pKi 7.398; gpcr
- Adra1a (adrenoceptor alpha 1A): pIC50 5.71; gpcr
- Drd4 (dopamine receptor D4): pIC50 8.51; gpcr
- Adra2c (adrenoceptor alpha 2C): pIC50 7.39; gpcr
- Htr1a (5-hydroxytryptamine receptor 1A): pIC50 7.82; gpcr
- Drd5 (dopamine receptor D5): pIC50 8.51; gpcr
- Adra2b (adrenoceptor alpha 2B): pIC50 7.39; gpcr
- Htr7 (5-hydroxytryptamine receptor 7): agonist; pKi 9; gpcr
- Htr6 (5-hydroxytryptamine receptor 6): agonist; pKi 7.5; gpcr
- Adra1b (adrenoceptor alpha 1B): pKi 5.838; gpcr
- Drd2 (dopamine receptor D2): pKd 8.4; gpcr
